# endopeptidase activity

Organism: Candida parapsilosis CDC317
Source: Gene Ontology annotations
Aspect: molecular function
Evidence codes: IEA electronic annotation

Catalysis of the hydrolysis of internal, alpha-peptide bonds in a polypeptide chain.

Genes annotated directly (3):
- CPAR2_407450 (ubiquitin-specific protease): enables, IEA
- CPAR2_703940 (proteinase B): enables, IEA
- KEX2 (kexin): enables, IEA

Further genes annotated to more specific terms (42):
- PIM1 (ATP-dependent Lon protease)
- CPAR2_302640 (pepsin-like aspartic protease)
- CPAR2_406840 (S8 family peptidase)
- PRB1 (Prb1p)
- SAP91
- CPAR2_703000 (putative rhomboid protease)
- CPAR2_102400 (pepsin-like aspartic protease)
- CPAR2_100750 (uncharacterized protein)
- SAP7 (Sap7p)
- SAPP2
- CPAR2_800740 (signal peptidase complex catalytic subunit)
- AFG3 (AAA family ATPase)
- PUP1 (proteasome core particle subunit beta 2)
- CPAR2_406720 (putative metalloprotease)
- CPAR2_102430 (pepsin-like aspartic protease)
- SAP92
- CPAR2_702040 (uncharacterized protein)
- RBD1 (Rbd1p)
- CPAR2_701870 (uncharacterized protein)
- CPAR2_102590 (pepsin-like aspartic protease)
- YME1 (i-AAA protease)
- CPAR2_213130 (m-AAA protease subunit)
- CPAR2_804040 (S8 family peptidase)
- IMP1 (endopeptidase catalytic subunit)
- APR1 (proteinase A)
- PRE3 (proteasome core particle subunit beta 1)
- PRE2 (proteasome core particle subunit beta 5)
- CPAR2_102600 (pepsin-like aspartic protease)
- CPAR2_102250 (uncharacterized protein)
- MCA1 (Ca(2+)-dependent cysteine protease)
- CPAR2_602730 (pepsin-like aspartic protease)
- RIM13 (Rim13p)
- CPAR2_701890 (pepsin-like aspartic protease)
- DAP2 (Dap2p)
- SAP10 (aspartyl protease SAP10)
- CPAR2_602440 (uncharacterized protein)
- CPAR2_701880 (uncharacterized protein)
- SAPP3
- IMP2 (endopeptidase catalytic subunit)
- CPAR2_804050 (S8 family peptidase)
- SAPP1
- CPAR2_805340 (uncharacterized protein)

Identifier: GO:0004175
Parent terms: is a peptidase activity
Child terms with annotated genes: aspartic-type endopeptidase activity (20); cysteine-type endopeptidase activity (2); metalloendopeptidase activity (4); serine-type endopeptidase activity (13); threonine-type endopeptidase activity (3)
